# CD95 death-inducing signaling complex

Organism: Homo sapiens
Source: Gene Ontology annotations
Aspect: cellular component
Evidence codes: IBA biological aspect of ancestor; IDA direct assay; IEA electronic annotation; NAS non-traceable author statement

A protein complex formed upon binding of Fas/CD95/APO-1 to its ligand. The complex includes FADD/Mort1, procaspase-8/10 and c-FLIP in addition to the ligand-bound receptor.

Genes annotated directly (6):
- CASP10 (caspase 10): part of, IDA (part of T cell) PMID:11717445; IBA
- CASP8 (caspase 8): part of, IDA (part of T cell) PMID:11717445; IBA; IEA
- CFLAR (CASP8 and FADD like apoptosis regulator): part of, IBA; IEA
- FADD (Fas associated via death domain): part of, IDA PMID:20935634; IBA; IEA
- FAF1 (Fas associated factor 1): part of, NAS PMID:12702723
- FAS (Fas cell surface death receptor): part of, IDA PMID:20935634; IBA; IEA

Identifier: GO:0031265
Synonyms: CD95 death-inducing signalling complex; CD95 DISC; Fas death-inducing signaling complex
Parent terms: is a death-inducing signaling complex
